Organism: Drosophila melanogaster
Source: FlyBase phenotype annotations (phenotypic class, or the anatomical structure affected)

Genes whose perturbation gives this phenotype (2):
- ReepA (Receptor expression enhancing protein A): ReepA<541> (larval stage) PMID:31803000; ReepA<541> (increased number, larval stage) PMID:31803000
- Sec24CD (Secretory 24CD): Sec24CD<G200> PMID:20045324

Phenotype: endoplasmic reticulum lumen
